BL2154 (NEK7)
Homo sapiens, Harmonizome dataset NURSA Protein Complexes

Set type: protein complex
Association: protein-protein complex associations by identification of protein in complex recovered using IP-MS
Measurement: protein complex by immuno-precipitation followed by mass spectrometry

Genes (69):
- ACTC1 (actin alpha cardiac muscle 1)
- C4B (complement C4B (Chido/Rodgers blood group))
- CLPP (caseinolytic mitochondrial matrix peptidase proteolytic subunit)
- CSRP1 (cysteine and glycine rich protein 1)
- DCD (dermcidin)
- DDX17 (DEAD-box helicase 17)
- DDX39A (DExD-box helicase 39A)
- DDX46 (DEAD-box helicase 46)
- DDX5 (DEAD-box helicase 5)
- DSP (desmoplakin)
- ECT2 (epithelial cell transforming 2)
- EEF1A2 (eukaryotic translation elongation factor 1 alpha 2)
- ELOB (elongin B)
- GTF2I (general transcription factor IIi)
- H2AC8 (H2A clustered histone 8)
- HNRNPK (heterogeneous nuclear ribonucleoprotein K)
- HNRNPM (heterogeneous nuclear ribonucleoprotein M)
- HNRNPU (heterogeneous nuclear ribonucleoprotein U)
- HSP90AA1 (heat shock protein 90 alpha family class A member 1)
- HSP90AB1 (heat shock protein 90 alpha family class B member 1)
- HSPA1B (heat shock protein family A (Hsp70) member 1B)
- HSPA1L (heat shock protein family A (Hsp70) member 1 like)
- HSPA5 (heat shock protein family A (Hsp70) member 5)
- HSPA8 (heat shock protein family A (Hsp70) member 8)
- IGFBP3 (insulin like growth factor binding protein 3)
- KIF23 (kinesin family member 23)
- LMNA (lamin A/C)
- MAD1L1 (mitotic arrest deficient 1 like 1)
- MATR3 (matrin 3)
- MKI67 (marker of proliferation Ki-67)
- MSH6 (mutS homolog 6)
- NAT10 (N-acetyltransferase 10)
- NHP2 (NHP2 ribonucleoprotein)
- NOLC1 (nucleolar and coiled-body phosphoprotein 1)
- NPM1 (nucleophosmin 1)
- NUMA1 (nuclear mitotic apparatus protein 1)
- PARP1 (poly(ADP-ribose) polymerase 1)
- PCBP1 (poly(rC) binding protein 1)
- PCBP2 (poly(rC) binding protein 2)
- PDCD10 (programmed cell death 10)
- POLR1A (RNA polymerase I subunit A)
- POLR1B (RNA polymerase I subunit B)
- POLR1C (RNA polymerase I and III subunit C)
- POLR1E (RNA polymerase I subunit E)
- POLR1G (RNA polymerase I subunit G)
- PTBP1 (polypyrimidine tract binding protein 1)
- RACGAP1 (Rac GTPase activating protein 1)
- RBBP4 (RB binding protein 4, chromatin remodeling factor)
- RELA (RELA proto-oncogene, NF-kB subunit)
- RFC1 (replication factor C subunit 1)
- ROCK1 (Rho associated coiled-coil containing protein kinase 1)
- RPS27A (ribosomal protein S27a)
- RUVBL2 (RuvB like AAA ATPase 2)
- S100A7 (S100 calcium binding protein A7)
- S100A8 (S100 calcium binding protein A8)
- SLC4A1 (solute carrier family 4 member 1 (Diego blood group))
- SNRNP200 (small nuclear ribonucleoprotein U5 subunit 200)
- TCOF1 (treacle ribosome biogenesis factor 1)
- TOP1 (DNA topoisomerase I)
- TOP2A (DNA topoisomerase II alpha)
- TOP2B (DNA topoisomerase II beta)
- TPX2 (TPX2 microtubule nucleation factor)
- TRIM28 (tripartite motif containing 28)
- TUBA1B (tubulin alpha 1b)
- TUBA3E (tubulin alpha 3e)
- TUBB (tubulin beta class I)
- TUBB4B (tubulin beta 4B class IVb)
- XRCC6 (X-ray repair cross complementing 6)
- ZDHHC2 (zDHHC palmitoyltransferase 2)
